Organism: Homo sapiens
Source: Gene Ontology annotations
Aspect: biological process
Evidence codes: IDA direct assay; IEA electronic annotation

Genes annotated directly (1):
- DTD2 (D-aminoacyl-tRNA deacylase 2): involved in, IDA PMID:29410408; IEA

Genes annotated directly: involved in, IEA (12):
- AARS1 (alanyl-tRNA synthetase 1)
- AARS2 (alanyl-tRNA synthetase 2, mitochondrial)
- AARSD1 (alanyl-tRNA synthetase domain containing 1)
- DTD1 (D-aminoacyl-tRNA deacylase 1)
- IARS1 (isoleucyl-tRNA synthetase 1)
- IARS2 (isoleucyl-tRNA synthetase 2, mitochondrial)
- LARS1 (leucyl-tRNA synthetase 1)
- LARS2 (leucyl-tRNA synthetase 2, mitochondrial)
- PRORSD1P (prolyl-tRNA synthetase associated domain containing 1, pseudogene)
- TARS2 (threonyl-tRNA synthetase 2, mitochondrial)
- VARS1 (valyl-tRNA synthetase 1)
- VARS2 (valyl-tRNA synthetase 2, mitochondrial)

GO term: aminoacyl-tRNA metabolism involved in translational fidelity
Any process which detects an amino-acid acetylated tRNA is charged with the correct amino acid, or removes incorrect amino acids from a charged tRNA. This process can be performed by tRNA synthases, or by subsequent reactions after tRNA aminoacylation.
Identifier: GO:0106074
Parent terms: is a tRNA metabolic process; is a regulation of translational fidelity
